Organism: Homo sapiens
Source: Harmonizome dataset PFOCR Pathway Figure Associations 2024
Set type: pathway
Association: protein-pathway associations extracted from figures in published literature
Measurement: association by literature curation

Genes (16):
CCL2, CCL5, CD47, CEACAM1, CHMP2A, CSF1, CTNNB1, HK2, MTOR, SIRPA, SOX9, STAT3, TAP1, TAP2, TCF4, TRIB3

Gene list: PMC10845928__F1
Immunologic properties of cancer stem cells (CSCs) (Pathway Figure Optical Character Recognition, )
Study: PMC10845928
Link: https://pfocr.wikipathways.org/figures/PMC10845928__F1.html
